# PMC7268735 F1

Organism: Homo sapiens
Source: Enrichr library PFOCR Pathways 2023
Set type: genes read from a pathway figure of a published paper
Resource: https://pfocr.wikipathways.org/

Genes (10):
ATM, ATR, BORA, CDC25C, CDK1, CDK4, PIN1, PLK1, PPL, WEE1

Study: PMC7268735
